Phenotype: trachea hypoplasia
Species: Mus musculus
Database: Mouse Genome Informatics, Mammalian Phenotype annotations of single-gene genotypes
Description: decrease in the number of normal cells in normal arrangement in the trachea, typically resulting in decreased size
Identifier: MP:0010882
Synonyms: hypoplastic trachea; tracheal hypoplasia
Parent terms: is a small trachea

Genes whose perturbation gives this phenotype (1):
- Gli2 (GLI-Kruppel family member GLI2): Gli2<tm1Alj>/Gli2<tm1Alj> PMID:9731531
